Set: breast-neoplasms
Species: Homo sapiens
Database: Harmonizome dataset Phosphosite Textmining Biological Term Annotations
Set type: biological term
Association: protein-biological term associations by occurrence of biological term in abstracts of publications describing phosphosite on protein
Measurement: association by text-mining

Genes (410):
ABCG2, ABL2, AGAP2, AHR, AKT1, AKT1S1, AKT2, AKT3, ANXA2, AQP5, AR, ARAP1, ARHGAP5, ARHGEF2, ATF4, ATIC, ATM, ATR, ATRIP, AURKA, BAD, BARD1, BAX, BCAR1, BCL10,
BCL2, BCL2L1, BCL2L11, BIK, BIRC5, BMX, BRAF, BRCA1, BRCA2, BRIP1, CA9, CAD, CAMK1, CASP2, CASP7, CASP8, CAV1, CBL, CBLB, CCDC6, CCND1, CCNE1, CCNE2, CD44, CDC25A,
CDC25C, CDCA5, CDCA8, CDCP1, CDH5, CDK1, CDK10, CDK2, CDK5, CDKN1A, CDKN1B, CDKN1C, CDX2, CEACAM1, CEBPA, CEBPB, CELF1, CENPA, CFL1, CHEK1, CHEK2, CHGA, CHKA, CHUK, CKAP2,
CLDN7, COPS6, CREB1, CREBBP, CREM, CRK, CROCC, CSF1R, CSNK1E, CSNK2B, CSRP1, CSRP2, CTNNB1, CTNND1, CTTN, CUEDC2, CXCR4, CYLD, CYP19A1, DAB2, DACT1, DAPK1, DAXX, DBNL, DCD,
DCTN1, DDR1, DDX5, DES, DLGAP5, DNMT1, DOK2, DUT, DYNLL1, ECT2, EEF1A1, EGFR, EIF2AK3, EIF2B5, EIF2S1, EIF4E, EIF4EBP1, ELAVL1, ELK1, ENAH, ENOSF1, EPAS1, ERBB2, ERBB3, ERBB4,
ESR1, ESR2, ESRRA, ETS2, EZR, FADD, FBXW7, FER, FGF2, FHIT, FLNA, FOS, FOSL1, FOXA2, FOXO1, FOXO3, FOXO4, FYN, GAB1, GAB2, GAST, GATA1, GATA3, GATA4, GJA1,
GJA4, GLUL, GPSM2, GRB2, GSK3A, GSK3B, GSTP1, H2AX, H3-3A, H3C1, HAVCR2, HMGA1, HMGB1, HMGN1, HNF4A, HNRNPC, HNRNPL, HRAS, HSF1, HSP90AA1, HSP90AB1, HSPA1A, HSPB1, IGF1R, IGFBP1,
IGFBP3, IKBKB, IKBKG, IL10RA, IL6ST, IP6K2, IQGAP1, IRF3, IRS1, ITGB1, ITGB3BP, ITGB4, JAK1, JAK2, JUN, JUND, KDR, KHDRBS1, KLF5, KRAS, KRT8, KSR1, LAMTOR5, LASP1, LATS1,
LCK, LCP1, LDHA, LGALS3, LIFR, LIMA1, LIMK1, LIMK2, LPAR1, LRATD1, LYN, MAGEA11, MAK, MAP2K1, MAP2K4, MAP3K11, MAP3K5, MAPK1, MAPK14, MAPK3, MAPK7, MAPK8, MAPK9, MARCKSL1, MARK3,
MCL1, MCM2, MCM7, MDM2, MDM4, MET, MGMT, MKNK1, MMP14, MPL, MRTFA, MSN, MTOR, MUC1, MYC, MYH9, MYL12B, MYL9, NBN, NCOA1, NCOA3, NCOR1, NDRG1, NEK6, NF2,
NFATC2, NFE2L2, NFKBIA, NKX3-1, NME1, NOS2, NOTCH1, NOXA1, NPM1, NR1I2, NR4A2, NR5A2, NUAK1, PA2G4, PAG1, PAK1, PALLD, PARD6A, PARVA, PAWR, PCBP1, PDGFRB, PDHA1, PDK1, PDLIM4,
PDPK1, PEAK1, PELP1, PFKFB2, PFKFB3, PGAM1, PGR, PGRMC1, PHF20, PHGDH, PHLDA1, PIK3R1, PIM1, PIN1, PKM, PLCG1, PLD2, PLK1, PML, POLR2A, PPARG, PPP1CA, PPP1R12A, PPP1R14B, PPP1R1B,
PPP1R1C, PPP2CA, PPP2R5C, PREX1, PRKAA1, PRKCA, PRKCD, PRKCZ, PRKD1, PRL, PRLR, PRMT5, PTEN, PTK2, PTK2B, PTPN11, PTPN12, PTPRA, PTTG1, PXN, RACK1, RAD17, RAF1, RALA, RALB,
RALBP1, RARA, RASSF1, RB1, RBBP8, RELA, REV3L, RGS19, RICTOR, RORA, RPA2, RPLP2, RPS6, RPS6KA1, RPS6KA5, RPS6KB1, RPS6KB2, RPTOR, RUNX2, RUNX3, RXRA, SDC4, SERPINA1, SGK1, SH3GL1,
SH3PXD2A, SH3PXD2B, SHC1, SIAH2, SIRT1, SMAD2, SMAD3, SNAI1, SP1, SPIN1, SPRY2, SRC, SRSF1, STAT1, STAT3, STAT5A, STAT5B, STK3, STK4, STMN1, STRAP, SYK, TACC3, TAGLN2, TBCB,
TBL1X, TBL1XR1, TBX2, TERF1, TERT, TFRC, TGFBR1, TGM2, TIAM1, TJP1, TLK1, TNK2, TNS3, TOP2A, TP53, TP73, TRIM28, TRIP10, TSC2, TUBA1C, TWIST1, UBE2I, UGT2B7, USP4, VASP,
VIM, WASL, WDR77, WEE1, WWOX, WWTR1, XPA, YAP1, YBX1, YES1
